Set: stimulusspecific
Species: Homo sapiens
Database: Harmonizome dataset GeneRIF Biological Term Annotations
Set type: biological term
Association: gene-biological term associations from literature-supported statements describing functions of genes
Measurement: association by literature curation

Genes (12):
DUSP1, DUSP2, DUSP4, IKBKE, MAPK1, NFKB1, PACSIN3, PRKCD, RELA, TBK1, TNF, TRPV4
